Organism: Homo sapiens
Source: GTRD 20.06 (part 1 of 10)
Method: at least one ChIP-seq meta-cluster of the factor in the promoter, -1000 to +100 bp from the transcription start site

Bound genes (25064):
TIMM10, HMGN3, PLBD2, SLC26A8, TMEM263, RN7SL2, ERCC6L2, CD109-AS1, NECTIN3, AP006287.2, CTAGE16P, SYF2, UBC, DRAXIN, AC064805.1, FLNA, LINC03109, AC010326.3, FABP5P3, AKR1C3, LOC100288172, AL135878.1, OTUB2, TCP11L1, MORC2,
AC243967.3, SQOR, COL4A1, LRRC23, GLRX, ARK2N, MBD6, SERP2, TOMM40, ENSG00000231566, NDUFA7, ENSG00000279796, C6orf62, MSR1, RAD51, BTG4, ZNF583, TGM6, DAB1, RN7SKP38, ENSG00000271631, RNF125, COX6A1, GPR139, LOC105375115,
LINC01012, EOLA1, ENSG00000269590, LOC105372155, PRDM11, SMIM35, ITPK1, OSTCP2, TXK, ENSG00000256594, DPY19L2P3, ENSG00000246448, LINC01414, SCML1, DOK7, COL9A2, AC104472.1, RORA-AS1, SNORD116-7, PRKAG1, ENSG00000274500, CHST2, PIGW, AC091614.1, ENSG00000250339,
YARS1, DBT, SMDT1, GET4, IDH3A, RASSF7, WDPCP, NENFP3, C16orf46-AS1, ECI2-DT, MIR320A, HLF, RLIMP3, PRIMPOL, KCTD16, NDUFAF1, KCNQ4, MISO1, NCAPD2, ENSG00000283023, AC093157.2, SYTL3, RRP8, ENSG00000259564, ENSG00000260209,
SLC6A1, MIR6802, LINC00852, ENSG00000224027, AC091493.1, SETD6, ENSG00000213612, ENSG00000230955, IGSF11, ENSG00000225905, EIF4H, TESMIN, ENSG00000262651, KRT18P12, ENSG00000249286, ZNF211, IGHV1-67, AC020978.4, ENSG00000265028, UBE2S, PPP2CB, GPR176, MAP2K5, ENSG00000223745, FICD,
REV1, INO80E, ENSG00000229582, LINC02436, ANKRD24, DDHD1-DT, GABARAPL1, ENSG00000224162, ENSG00000159712, FAM193A, ENSG00000281641, TRPV6, PEX13, FAM169BP, ENSG00000217783, ENSG00000237470, MIR8059, IGHV3-6, CHRNA7, RPL12, IFITM1, ZNF501, AL445309.1, TSKU-AS1, ENSG00000258611,
SPOCD1, CHORDC1, PPP1R26P1, AC005162.2, PTPRJ, DOCK10, RNVU1-14, ENSG00000282508, ESR1, FBXO38, KDM6A, GRIK4, IL6R, KIF3A, AL022310.1, H3C1, LST1, DEFB1, FBXO33, ENSG00000229204, CCN4, C1orf21-DT, ROSSALIND, SULT2A1, HMMR,
SMYD2, SYNPR, DLX6, POLR1F, GH2, TSFM, ENSG00000279431, ENSG00000237612, ENSG00000235944, LGALS3BP, GNA13, STARD13, AC010145.1, PDE3B, CCDC86, RAB43, FBXO32, ZNF32, MRPL22, ENSG00000250264, CYC1, AC108102.1, LRBA, FBN3, ENSG00000279453,
KIF20B, ZYX, AC010618.2, GREB1L-DT, CFAP53, SPARC, FRMPD1, AC104823.1, CLCA3P, GALNT4, LOC100419741, AL137009.1, TMEM74, SERPINB1, AP3B2, ERCC4, MRPL20, OLFM2, RPS3, NPDC1, PHYHIP, KCNAB3, DDX31, STXBP2, MIR6813,
ISCA1, P2RY6, TMEM268, LINC00484, DSP, LIPA, RFX2-AS1, FAM131B-AS2, TDRD3, AP001269.4, HACD3, EIF3I, RN7SKP134, RILPL1, ENSG00000227491, GTF2IP12, ENSG00000224441, AL121759.2, EXOC5, TEX22, KRT77, ENSG00000258511, EIF2AK3-AS1, LINC00336, ENSG00000259003,
AC087612.1, WDR59, GOLPH3, PRADC1, NIBAN1, AKAP9, CPAP, ZNF358, TNFAIP2, LTF, PHB1, CACNA1G, RPSA, AKAP17A, H4C13, ENSG00000260403, SLC10A7, BNIP3P40, MBD4, OCIAD1, PDE4D-AS1, BTBD2, LOC100506274, SYNGR3, DDA1,
ENSG00000214857, IRX4-DT, ECHDC3, RN7SL371P, TAF1C, RNA5SP324, RNU6-194P, LMNB1-DT, CEP97, ADAM23, NPHS1, ENSG00000250061, GPBP1, RAD21-AS1, LTB4R, GCAWKR, ZSWIM7, AC093512.1, SH2D3A, DDX43, AL022328.1, MAP3K15, AC079760.1, ZNF527, CFAP46,
ENSG00000251203, CELSR1, AUTS2, GPHRA, FAABTP, STIMATE, PRKRA, BNIP3L, MIR4634, RWDD2A, ENSG00000249085, STYXL2, PLEKHG2, ENSG00000279983, AC115618.2, AC004053.1, TSPAN3, REDIC1, PCDHB9, RPL21P27, LOC400627, ME2, KANSL1, DDX11L5, ENSG00000236456,
ZFP36L1, GPR137C, RFX1, RPS23P9, ENSG00000233825, DOC2B, AC011484.1, ENSG00000256661, TANGO6, MIR7975, ANKRD17, AC009063.1, BLK, HOXD9, RPL31, MIR4500HG, LINC00334, NAAA, ENSG00000275875, C5orf34, USP39, PCMTD2, SEC22A, LINC00504, PGCKA1,
TUBGCP6, CEACAM4, ING5, STIM1-AS1, SNRNP40, ENSG00000256035, NOP16, SCG2, TSPEAR, RNU5D-1, GPAA1, NPY1R, KLF2P2, PPP2R5D, ENSG00000227078, ITSN2, AGPAT4, SLC25A5P5, AC010997.2, RNU6-862P, CFAP100, ICAM5, ZNF321P, SELENOTP2, ENSG00000256633,
CTDSP1, ENSG00000238286, FAM86B3P, DDX21, CPSF7, FAM133A, RN7SL209P, GJC2, MIR212, MAPK14, LINC02846, ENSG00000278400, ISL2, ENSG00000223657, LINC01990, FBXW9, NAP1L3, RN7SL69P, AC114730.2, CLUH, ANKRD54, RNF19A, ENSG00000267642, ENSG00000248621, MMD2,
CYP27C1, ENSG00000251322, ENSG00000237236, MIR199B, H2BC13, ARHGAP23, DNAJC10, LOC100129422, RPS29P22, ENSG00000248275, ZFPM1, PTPRO, AC023481.1, FAM193B, AL161729.1, TREX2, KIAA2012, HES6, LINC00607, EFEMP1, ENSG00000254644, AC130343.2, KHSRP, GCOM1, STX8,
MID1, MIR320B1, TRA2A, AF129075.2, PITPNA-AS1, GPR75-ASB3, SHPK, LOC100420647, FER1L4, TMEM183A, ALPP, ENSG00000226507, TAF9, ENSG00000227195, AC093496.1, ENSG00000234402, ZBTB16, ENSG00000280249, TRIM65, LINC03052, CIZ1, PDHA2, RNU6-696P, VPS11, ZNF391,
OR10AD1, LOC101927344, ENSG00000260944, ENSG00000213790, ENSG00000279174, ATF7IP2, ENSG00000258285, MIR5582, ENSG00000233966, ENSG00000213888, FBXO5, USP8, LOC101928087, ENSG00000200649, ERI2, DYNLT3, AC020558.2, EPN2, LOC100419928, LOC100420583, OBI1, GSN, GLYATL1-AS1, SOX7-AS1, SNORA57,
AGPAT3, LINC02614, ENSG00000271397, ENSG00000273291, ZNF480, PRLR, MIR4659A, OBSL1, GPR27, ZNF703, ENSG00000250417, TLK2, RTEL1-TNFRSF6B, SCUBE1-AS1, SH2D7, ENSG00000272752, CD8B, DUOX1, MIR3667HG, CLEC12B, ENSG00000224579, ENSG00000253379, GPAT3, PTGR3, ZSCAN23,
ARHGAP21, ITPRIP, TEKT4, ENSG00000227994, SNRPA1-DT, DNAJC24, MSL2, AC114956.1, HAUS8P1, CDH13-AS2, SRPK2, AC015967.1, PIK3CD-AS2, GRM7, PGM1, SLC52A2, POFUT3, ADAT1, SARDH, SEC24B, PWWP3A, RERE, C6orf47, ENSG00000239911, CCDC22,
CRYM, PIGN, CHCT1, ENSG00000267618, ITGA2B, UBE2W, RN7SL49P, CLEC4OP, MARCHF11, ENSG00000265179, FABP3, CENPH, CHD7, PIM1, TMEM114, ENSG00000243491, AC012368.1, DNAH8, FARSA-AS1, AC145207.1, METTL23, SLC16A11, RPL21P25, UTP20, EXTL3-AS1,
SNCB, ENSG00000269473, ENSG00000236816, ENSG00000280367, TRIM47, GAD1, LMO4, SLC6A7, LRRC24, ISCU, ENSG00000228848, ADISSP, CORO1B, CASP6, ENSG00000240052, CSE1L, AC009120.4, PIEZO1, AC018730.1, ENSG00000230813, ULK4, SNAPC1, BCOR, ENSG00000280168, CTAGE12P,
LRRFIP1, ENSG00000277072, RNF7, PCDHA2, IGLV1-47, ENSG00000250771, KLHL28, AC009229.2, METAP1D, ZNF250, AC008060.2, TSC2, FHL1P1, LINC02729, ENSG00000205971, RAPGEFL1, AC010595.1, COG5, PPP1R8, ENSG00000268510, AC073657.1, ENSG00000283182, ENSG00000237601, SCN8A, ENSG00000229068,
RPL26P13, UBXN2A, RPL4, MAFF, KCNH7, CCNJL, AOAH, NDUFA6, ENSG00000279227, SEC61A2, AC026462.2, TTC39A-AS1, CDKN2A, KLHDC3, AC138466.3, CDKL5, WTAPP1, KLKP1, SEC61G-DT, PPP1R3B-AS1, MYO7A, FCRLB, CDC16, PROKR1, ENSG00000262691,
ZNF287, TMEM38B, EXOSC9, ENSG00000277809, ATP6V1G1, PEF1, CFAP91, ENSG00000248515, NEUROD4, BRF1, AC011445.2, INSL4, ENSG00000255003, TIFAB, AC026358.1, LOC102723305, PSMB7, CLRN1, PURB, CD27-AS1, IQCB1, MICU2, SERTM2, C1GALT1C1L, FBXO34-AS1,
DEPDC5, ENSG00000236894, ENSG00000255109, ZMYM4, CLEC12A-AS1, MIR431, FBXL15, AACS, GPR155, FAM110B, SLC19A3, SRSF9, NUDT7, FOXN3, LOC105375875, ENSG00000204791, CHMP2A, OR10J4, AC096588.1, RN7SL166P, RIF1, ZNF800, NAA25, SEPTIN7P13, NOX4,
ENSG00000114374, ENSG00000173810, IREB2, PNPLA6, MIR595, ENSG00000257545, TTLL13, ENSG00000259657, PKD1L2, DCDC2B, ENSG00000274430, KLF2, RINL, TP53RK, CXCR2, MIF4GD-DT, PPP1R3E, RAPGEF1, AL049780.2, ATAD3B, USP6NL, LINC01044, TBK1, AL162595.2, GNAQ,
TCN2, ARHGAP17, AC073263.1, ENSG00000279693, RBFADN, CCNB1IP1, SPICE1, SLC35G2, TMEM233, SREK1IP1, RBM42, RNF167, IL5RA, FNIP2, ENSG00000278404, LRP10, LRRC43, LARS2, LOC124901449, RPAP2, ENSG00000236869, ARHGEF15, DECR2, CYP46A1, LINC00189,
ENSG00000223528, CDX1, ENSG00000276530, TICAM1, LOC124900520, MMRN1, CCDC9, CDIPT, MTDHP1, NTRK2, RPL21P126, IFT57, ILKAP, CD1E, PSMC3, KLHL20, STK32B, KIF22, ENSG00000260352, DENND5A, PIK3C2A, CENPCP1, NUBP2, ENSG00000227497, CAT,
AC020661.4, TRHDE, GTF2IRD1, SLC6A12-AS1, MIR550B1, CES2, CP, RNA5SP371, AVL9, ENSG00000239539, RANBP2, AL139384.2, GPC6, ENSG00000270997, TRAV13-1, USP42, RPS25P3, RN7SL685P, ZNF26, ENSG00000211808, GPHN, DENND1B, ZNF266, ENSG00000224407, ARHGEF10,
GPRC5C, BMAL1, CRNKL1, IFNAR2, TRIM24, LINC02613, LMO7-AS1, ENSG00000267852, THSD1, ENSG00000250432, LRRC9, ANKRD29, ENSG00000249216, RANBP3L, ENSG00000262670, GNE, IGHMBP2, RPS27, AC244517.4, ENSG00000232332, WDR55, TRPV3, ENSG00000229407, AL161785.3, KCNK12,
OCRL, LOC102724220, AC246787.2, PLOD2, RANBP3-DT, PRKAR2A-AS1, HYKK, RCBTB2, LINC02028, HCST, SHPRH, ENSG00000235512, SHROOM2, ANO4, LINC00681, ENSG00000217786, AL450468.1, ZNRF3-AS1, ENSG00000188707, KRTAP5-11, TMEM138, GINM1, ASB2, NKRF, EPHA7,
SCAF1, ENSG00000214581, ENSG00000231228, CIMIP1, IL2RB, AC007495.1, PHLPP2, PSMF1, PIDD1, PIF1, FLII, SLCO5A1, PHC2, RNMT, NFKBIB, RIPK1, JKAMP, ICAM3, CATSPER2P1, ENSG00000257169, PYGO2, TAPBP, E2F5, STOML1, ANKRD42,
ENSG00000268186, ZNF493, RASL12, ENSG00000234355, KRT2, ENSG00000280671, DAZL, AC003102.1, HMOX2, LOC105375781, B3GNT8, SPATA20, BTF3, PADI2, DUS2, TMEM59, LINC00173, PRKCQ, LOC100533727, CD101, DGAT2-DT, HCG27, TBL1XR1, ENSG00000226400, ENSG00000279430,
HMGB3P22, AC129510.1, CDADC1, ENSG00000226386, LRCH4, MIR3150BHG, CTU1, RSPO1, TFF1, ENSG00000112541, FAM131A, LINC01210, MIR6825, ENSG00000234534, ENSG00000277553, GOLGA3, STOM, AMPD3, C1QBP, ZNF320, FAM156A, GRM8-AS1, TMEM217, BTNL12P, EIF3E,
ETV1, CNN2, KRT8P12, ENSG00000239995, RNA5SP486, BBIP1, LNX1-AS1, MT1JP, LINC02282, MPHOSPH10P1, SALL2, SPO11, MIR27A, TTC21B, MECOM, ENSG00000270344, ENSG00000196593, EXD3, TMEM185B, POMZP3, PRDM12, ENSG00000227201, REEP6, LINC02882, AL109811.4,
RN7SKP263, H1-9P, PTAR1, GAPVD1, MIR1343, ENSG00000278952, ZNF470, SDCBP, AL355472.3, RPL12P37, AC015849.2, SNAPC2, CASK, TYMS, MED25, ENSG00000235237, RRBP1, TDRKH-AS1, ENSG00000228265, ENSG00000220378, PPAN, TMC1, UNC119, PRMT2, PLEKHO2,
ENSG00000280140, CHRM3, FGL1, IGHA2, GPR37, PRKAB2, GIT2, SLC35A5, MIR1244-2, APOM, CEP104, PIKFYVE, POU4F3, HDAC1, FBXL13, MIR5089, MT-TT, TBC1D3P1-DHX40P1, LGALS2, CD19, EARS2, TONSL, DIRC3, CERS5, LGI4,
MCM9, ENSG00000259375, AC005332.1, AC126773.6, PDZD9, NNT, RNU6-1228P, COLEC11, ENSG00000254067, C22orf23, AC004702.1, VWA5A, PRR29, RNA5SP318, ADAM28, PNPLA4, ZKSCAN3, ENSG00000269622, AKAP2, TEC, ENSG00000264920, AL133230.1, EOLA1-DT, ANKRD55, SPSB1,
ENSG00000273129, H3C6, AC015819.1, CLMP, AC104071.1, ALG8, DUS1L, DNAAF3, DCAF5, RTN1, AL139807.1, GPM6B, ZNF454, ZNG1E, PPTC7, LINC01456, IGFBP3, E2F2, ATPAF1, LGR5, HSD11B1L, ZNF559, MUC20, PSRC1, SLC8B1,
ENSG00000272734, ENSG00000228184, MAGOHB, ENSG00000277103, FXR1, SDR42E1, IGSF23, NPPA-AS1, APOBEC3AP1, AC005972.3, LINC00354, NDUFB5, RAB6B, SEPTIN11, RUNDC3B, ENSG00000231184, FGF12-AS2, NDRG2, ENSG00000253364, QTGAL, ENSG00000203441, ARSG, DYNC2I1, ADAM17, FBN1,
CLDN12, ENSG00000253111, COQ7, HERC3, RFC3, KC6, DTYMK, ARL17A, MIR4787, TNFSF4, SLC25A14, SFRP4, AC012676.3, PLD2, ST3GAL2, PPDPFL, DDOST, MEMO1P4, NEPRO-AS1, SNRPE, SAP30-DT, RPL32P3, RSBN1L, MIR100HG, FA2H,
ST3GAL5, SLC13A3, ZNF665, MCC, SUPT20HL2, SDC4, ENO1-AS1, LOC105375903, GRAMD2B, NEMF, MAST1, CKAP2-DT, AC009126.1, MIR7849, LIN52, DTX4, SPC25, LHFPL5, AC009271.1, LINC02783, CAST, PAWRP1, LINC01602, ENSG00000268364, RNU7-169P,
DDX11, DYRK3, MAP7D3, LRIG2, EIF3B, ENSG00000246889, HAX1, SUGT1P4-STRA6LP, LPAR5, JSRP1, SLC46A1, FOXE3, ENSG00000271466, ENSG00000271099, TXNDC2, ZNF56P, CAPZB, MAPRE2, ENSG00000231245, AL365255.1, ENSG00000216775, CXorf38, ENSG00000238324, AC011518.1, AL590302.1,
RNU6-1309P, TMOD4, PIP4K2B, LRFN2, ENSG00000279613, PLPPR2, MIR4690, ENSG00000255193, IL34, ENSG00000255507, RPL17P27, SNCAIP, BUB1, FRAT1, AC008406.3, IFRD1, ENSG00000215878, GARRE1, PALS2, ENSG00000237154, LOC441239, RFT1, BZW1-AS1, CDC27, SIGLEC1,
TRAF1, RABIF, SYNDIG1L, MED21, ERICH6, NPAS4, ENSG00000261439, AC104640.1, TCF3, PNPLA2, ENSG00000268758, LINC01176, RBMXL1, FRG1-DT, AC051619.8, PDGFRA, SEC62, ENSG00000271040, LINC02324, NSD2, RAD50, ENSG00000260521, PGAM2, ZNF182, GNPTAB,
ENSG00000268889, MPP1, SLC41A3, AC104758.2, LOC124905013, ENSG00000271697, NFIL3, KIDINS220, CLDND2, PML, DCAKD, ENSG00000259709, PCDHGA11, CHRNA3, ENSG00000259179, LUC7L3, LOC101928782, EOLA2-DT, ENSG00000278039, AAR2, AC090971.5, AC244517.9, IGLVV-66, ZC4H2, LILRA2,
FTL, AC011461.1, ADAMTSL5, FXYD2, ENSG00000184414, ENSG00000247199, ZNF516-AS1, RUVBL1-AS1, DCAF13, LOC124904154, KIF14, ENSG00000250933, ENSG00000227799, MAFA, CBX2, ENSG00000245526, HOXB9, DAAM2, AP000892.1, CCDC186, SLC45A1, RNA5S11, DLEU2, TGFB1, CRACD,
NECTIN1, LINC01124, RPS12P9, CTPS1, AC097358.2, LRCH1, KLHL35, HTR3D, CHM, HMGN4, AC105924.1, ZBTB8A, SLC12A3, S100A1, MEX3A, AXL, ENSG00000279879, ZNF530, GRM3, SIX3, BEST3, RPL8, ENSG00000260219, MYO15B, AC026355.3,
C19orf12, TPP1, MIR5194, MRPL36, TTC9B, ENSG00000283618, PRTG, BEND6, AC010737.1, SPRED1, LIMS2, FYTTD1, CCNE2, BX322557.1, SLC18A2-AS1, B4GALT1, STAT1, OXLD1, ATP1A1, HERC6, TSPO, SPACA1, ENSG00000232788, LOC100507250, ENSG00000268083,
TLK2P1, AC015795.1, DRC8, EIF3D, LOC124903956, ZNF541, ENSG00000198106, ANKRD36BP2, SNRNP48, UBR1, STK16, KMT2E, VANGL1, PCDHGB7, AL513327.1, NDUFAB1, POLR2D, MATR3, MGLL, HHATL, FAM221B, KIR3DP1, ENSG00000258691, FTH1P29, TBC1D12,
CDYL, ENSG00000261522, ENSG00000223473, AL359710.1, ATP13A1, ASB16, ENSG00000213946, SUMO2P12, R3HDM2, COG4, TMEM203, LINGO1, LOC101929566, CKMT2-AS1, H3C12, ESAM, GID4, AC016831.6, AC122694.1, EDNRA, ZSCAN16, ECI2, WDR87BP, ENSG00000249740, ENSG00000239809,
C5orf63, ENSG00000224916, ENSG00000214684, MEOX2, TRAF5, CKMT2, TIMM21, LOC107985535, FARSA, SPRY1, LINC02525, ENSG00000260657, AL392086.1, LOC107987282, CHMP6, ENSG00000254244, TXNL1, MIGA1, IKBIP, SEMA5A, LYRM2, NAV2-AS3, MRPS31, TAF7L, LINC02118,
OSGEP, CLTA, RNA5SP411, TMEM119, CCDC144CP, GRTP1, LCA5, ENSG00000283332, GRASLND, TRAPPC14, LOC124901508, SERHL, LOC100288241, RNF212-DT, ENSG00000235105, ST7L, UTP14A, MGME1, KRTAP9-8, PPP3CA-DT, TMEM147, GOLGA4-AS1, ENSG00000233695, NSD3, LOC124904613,
LINC02724, ENSG00000270892, AC074286.1, DCXR-DT, STX18, LOC124906712, GALE, AP001476.3, TFF3, PDS5B, F3, FAM13A, TBL1X, TIMM23B, LOC105274304, EIF2D, LCN15, PLAA, H4C16, ENSG00000271013, ENSG00000249359, AC114489.1, YIPF1, ZNF555, ENSG00000260498,
AATF, WTIP, RNVU1-4, TRPM4, KCTD6, ENSG00000231130, AL121894.2, LINC03146, PXYLP1, DUBR, ATG14, SCARNA4, DLGAP4, SRGAP1, KRTAP3-1, WBP1, ENSG00000237138, ENSG00000272154, FZD1, RPS4X, TNFRSF14, KLF6, ZNF524, SAMD15, DLX5,
KCNH5, MSANTD3, DOK5, ENSG00000228757, FCGR3A, ENSG00000224713, MIR1976, DFFA, MIR6799, EGFL7, RAB11FIP1, MAD2L1BP, TJAP1, PPIG, KIF16B, PHF10, ENSG00000279320, MKRN2, ENSG00000236437, MIR1265, ENSG00000272980, MTX1, KIAA0319, MMRN2, MIR1285-1,
PTPRF, CIAO2B, ANKRD13C-DT, ENSG00000238085, SNORD71, SYCP2, AC108865.1, MLF1-DT, UBOX5, AC026495.1, GSTM4, ENSG00000279048, ENSG00000243679, SSTR5-AS1, FNBP4, ENSG00000225585, MEIS2, AC022535.1, BTBD8, RCSD1, ENSG00000279619, LOC102723701, RAB34, CAMTA2, C1orf198,
GOLGA1, C19orf44, ZNF177, KBTBD6, MFSD8, LRP5L, DAXX, FRRS1, AC233280.1, LINC00528, CD9, ANKRD30BL, RNF215, DPM3, AL731533.1, ANKRD33B, TTC1, PRSS30P, SENP3, ENSG00000225964, ZNF462, CDKN2C, FBXO17, ENSG00000257231, STK36,
MTCO3P12, KIAA1958, SLC27A5, AL807752.2, ZNF616, AL354813.1, AC107375.1, FRZB, CELF5, MIR4754, CLIC2, ENSG00000236944, CDKL3, ENSG00000279810, TEX15, ROGDI, CHST15, ENSG00000231147, SELENOK, ENSG00000274033, ARL1, FBXL6, RBBP8NL, SCG3, NKX2-1,
WASF1, GADD45B, PEX10, NCLN, H2BC7, HAUS5, DVL1, LOC105369167, CYBC1, HELB, PRSS38, GOLGA6L7, HOXC9, MIR3202-2, CEP131, MIR6795, LINC01757, AC233701.1, NAXEP1, SMIM10L1, AKR7L, CACNB3, ARID1B, TAF4, PPAT,
ENSG00000255234, ERN1, ZBTB46, UNC5C, TMEM164, KRTAP5-5, TMOD3, GTSCR1, ENSG00000253553, FAM240C, TMEM61, HMGCL, ENSG00000260812, ZFP3-DT, CCDC8, FAM171A2, WHR1, ENSG00000279119, DAZAP1, GPX4, ZDHHC22, MEF2C-AS2, TVP23BP3, ENSG00000248491, SETMAR,
ENSG00000258677, PTGDR, AC010319.3, TMEM72-AS1, LOC124902769, ACTG1, MYOM3, AFAP1L2, ENSG00000225925, AC090115.1, YJU2, SLITRK3, ZNF274, EMSY-DT, MIR3180-5, TMF1, KPNA1, LINC02204, SHISA5, SLC28A2-AS1, AC021134.1, SASH1, SLC35G5, ZRANB3, GRN,
TENM2, FAM20B, SGCA, SAMTOR, CDC25C, USP12, ARHGEF2-AS2, PRDM5, XPR1, SLC4A2, GGT7, CD48, IRAK2, LINC01097, CNKSR3, RNA5SP74, LINC03129, CFAP263, ENSG00000182351, NCOA6, RN7SL275P, AKAP6, CYP2C18, YBX1, SNX3,
ZBTB38, RNU6-200P, ENSG00000259664, AC025262.1, AC010632.1, TENT4B, MTCH1, PGPEP1, ENSG00000258777, RLIM, ZBED11, SDHD, ENSG00000226965, SNHG8, SMNP, C20orf204, ZNF780A, PRUNE1, SLC12A8, NQO1, DNM1P47, RAB39B, RPL6, HRG, GTSE1-DT,
CFAP99, OSBP2, MDC1, ENSG00000260018, ZNF747-DT, CD276, LINC00330, GSTO2, SRC, TNFRSF10A-DT, RPA3, MTND3P4, FAM221A, NUBP1, APOBEC3B-AS1, H3P13, AC021594.2, ENSG00000255139, ENSG00000281548, NUP50, RNU6-169P, LOC107985792, SARNP, STAC2, IL17RD,
DSE, SSX2IP, LOC100422519, ENSG00000164616, IMPG1, ENSG00000254767, LINC00954, ENSG00000224604, ANXA6, LDB3, GPR108, ATG12, RPS15AP30, LRRC37A3, GANAB, DPY19L2, LOC100420532, KCNIP3, SEMA4D, ENSG00000255723, PPP2R5B, LINC02985, JAKMIP2, RAB15, DYNC1LI2,
ENSG00000214322, PLA2G4F, ZNF813, ABCA7, SMS, AC120498.2, OGT, KCNA1, ENSG00000272994, MIR3975, LIMA1, ENSG00000283224, ENSG00000243280, SLCO4A1, SEMA6B, ACSM3, TBC1D10A, SPATC1, LOC101928401, DUOXA2, ERCC6L2-AS1, LNX2, GLUD1, AL162311.3, LINC00921,
ATP5PF, MILIP, BCAR3, ANKDD1B, PYCR3, ARHGEF4-AS1, ZFX, NHS, RPGRIP1, ENSG00000258815, COL9A1, FAR2P3, SPTB, LINC01089, SAMD5, CENPW, OSR2, TNFSF13, PRR5L, ENSG00000255585, PLXNB3, ZNF575, AP001005.3, SLC19A2, MIR5694,
ARHGEF18, EGOT, RBM38, LOC105379109, LOC105374328, ENSG00000236146, AC006159.1, ENSG00000226856, ENSG00000270666, RER1, CMTM2, R3HDML-AS1, MAP3K14, PRAME-AS, ENSG00000269082, POLR2J3-UPK3BL2, ENSG00000249976, MT-TE, ISG20L2, ALDOC, ADGRB2, CPXM2, C1QTNF9B, CD72, SCIRT,
NDST3, MAN1C1, ENSG00000267384, AC244517.11, NRN1L, H1-4, ENSG00000276841, NLRX1, KLRK1-AS1, ARHGEF28, GLRA3, C11orf68, EID1, AC125421.2, LEPROTL1, ZNF878, ENSG00000254286, RSPH1-DT, ENSG00000228275, MIR3142HG, SPMIP4, MYHAS, LINC02199, FBN1-DT, ZSWIM2,
AC015802.5, ARID1A, SLC9A8, AL513314.1, ZNF740, ENSG00000272663, AL390860.1, YPEL2, SLC38A8, AC074135.1, AC126177.3, SANBR, ADGRB3, ENSG00000251249, ENSG00000265125, AHCY, KCNV1, ENSG00000250519, GNG4, LOC105377730, TEX29, SMIM10, H2AC17, STK11, ENSG00000251118,
ATF1, CHMP4A, ENSG00000249069, TDRG1, CYP3A54P, RGS5, PPP1R3C, PDZD8, HABP2, CIROZ, GBX2, CUX1, AKR7A2, NET1, IRS1, KYAT1, NUP153, AC016257.1, AC013403.2, PBLD, ENSG00000256167, DOCK1, DIPK1B, ENSG00000280161, ZNF528,
YPEL5P4, EGFLAM-AS5, ZNF701, CREB5, FGF7, CD47, MIR525, ZNF16, ENSG00000268870, AC010273.3, MRS2, RAP1B, CWC27, LINC01271, AC108134.2, SNHG3, CCDC102A, PRDX5, HMGN1P16, AC004908.2, TMEM132E-DT, AC012508.2, AGPS-DT, ENSG00000259374, ENSG00000229970,
AC121761.2, EXD1, CR2, STIM1, NICOL1, NMRAL1, ENSG00000257986, ENSG00000268107, RRP15, WIPF1, SPAG8, ENSG00000215369, SRF, TACR2, PPARGC1B, KRIT1, PCGF5, RAET1E-AS1, AC072039.2, AC073314.1, LIPT2, DMRT3, ZNF252P, ENSG00000243828, PTK6,
ENSG00000237517, TOR1B, GUF1, RN7SL100P, MUSTN1, RCN1, SERHL2, LAMTOR4, TMEM41A, TARS3, LINC01409, ENSG00000246982, TLE6, DEF6, RNU6-1013P, AC087481.3, LINC01807, NR2F2-AS1, ENSG00000276609, LRRC15, SLC8A1, ACTA2, ENSG00000257624, ENSG00000279939, MRPS18A,
AC005972.1, TMEM250, SPP1, MCF2L2, GNB1L, TFB1M, ENSG00000248423, ENSG00000224080, PTPRG-AS1, BEX2, GRK5, TMEM132A, MAD2L2, ENTREP3, CKAP2L, GLUL, FBXO30, DENND6A, RNU6-992P, ENSG00000232460, CCNDBP1, ENSG00000241439, LINC01381, NUDT2, ENSG00000270435,
NQO2-AS1, TLX2, FBXL4, HERPUD2-AS1, CIMAP3, CEBPB, DHX9, VPS33A, RAMP1, R3HDM4, AC006372.2, RNF139-DT, GOLGB1, P4HA3, TCEAL4, LINC01143, AL020997.2, ENSG00000274930, RPS4XP12, AC093821.1, CCT7, WFDC3, ENSG00000264148, GPR6, P2RY2,
LBX2, ANKRD11-AS2, CD300LB, AXIN2, SDR39U1, CD63, AC004023.1, AOX2P, LAPTM5, AL136172.1, LINC00261, PTGES3L-AARSD1, AL157871.6, MAN2A2, LOC100131553, TRIM35, NRSN1, SDC2, CD80, ENSG00000259827, EPM2A-DT, ENSG00000253217, ENSG00000173366, ENSG00000242814, PPARD,
ELOA, AC012313.9, TGFBR2, STT3B, TNNI3K, TWF2, ZBTB45, ENSG00000280132, DNAJB9, PLEKHH2, ENSG00000271784, TCHP, BAZ1B, AMER3, ENSG00000250309, METTL15, RASAL2-AS1, PRR15L, ENSG00000230104, POLR3C, ENSG00000280239, ENSG00000276141, ACACB, MEOX1, AC105390.1,
RBM27-POU4F3, AC004917.1, RPL27A, ENSG00000266501, WDR35-DT, LINC01664, KLF17, USP20, GNAT2, ENSG00000219682, PYDC1, SPIN1, AC093734.1, SLC60A2-DT, WDR11, PARVB, PEX5, ST14, TUBGCP2, SLC12A5-AS1, RRM1, ENSG00000227773, CRYGN, LINC02764, LOC102723690,
MMS19, ARHGAP22, C10orf88B, SH3PXD2A-AS1, ENSG00000232200, CH25H, AC013565.3, MTRFR, PTGES3L, TEX264, TSPAN18, HAPLN1, TCEA1, MGAT4D, CDK12, BDKRB2, AL122034.1, RAB5A, UBL7, CADM3, PANX1, TTK, STOX2, ZW10, DNAH7,
CEBPB-AS1, TMEM184B, VAV3, MRPS15, FTCDNL1, ENSG00000248639, ENSG00000267142, VKORC1, KDM5A, AC012409.1, MMP10, KLHDC9, TTLL11, USP37, ENSG00000257674, ABCG2, RASSF3, RPF1, XPO4, CYP4F2, ENSG00000267140, GLS, RPL10AP2, GRK3-AS1, MIR200C,
MAPK8, LIMD2, LINC02961, MSI1, ENSG00000249806, ERF, Z99572.1, KCNK5, LINC01419, CA8, AC006581.1, TOB1, LINC02404, LINC01266, ANK3, LL22NC01-81G9.3, RHBDD1, SRXN1, LRRC14B, RNU6-1035P, SEM1, ZNF711, MIR3161, OR1C1, FOXD2-AS1,
KLHL7, AC126175.2, LINC01016, ENSG00000250923, PPP1R14B, MIR4487, GRHL2-DT, SPX, MRPS24, ENSG00000224685, UQCC1, AL022724.2, PAX2, ENSG00000224097, AL590705.1, RNU6-937P, NRN1, ENSG00000259354, GOSR2, NHLRC2, LOC102723566, CNDP2, LINC02518, ZNF483, ZDHHC1,
LINC02218, AC025165.5, PCDH19, MPZL1, ENSG00000232118, AC021713.1, MIER1, MIR485, ENSG00000232480, DNMT3B, ATP6V0E2, AC010327.5, RALBP1P1, NUTM2A-AS1, ENSG00000283563, RPL37A-DT, LDHD, ENSG00000232161, AC100793.2, ENSG00000276057, ENSG00000270957, RNU6-1172P, ENSG00000281501, PBX3, FIBP,
HPGD, DKFZP434A062, POU6F1, PMS2P4, ZNF19, ENSG00000259308, ZBED8L, C6orf132, RPS6KL1, GRK2, PLEKHA5, MHENCR, ENSG00000259863, PKD1-AS1, CDKN3, ATAD3A, AL450990.1, ENTREP1, CYP7B1, ENDOU, MKRN2OS, AMIGO2, SMIM43, CDC42BPG, AC015688.6,
TLCD5, DIS3L, DYDC2, RN7SKP140, DZIP1, JAG1, MED1, ENSG00000258224, MSTO1, ENSG00000206145, NLGN1-AS1, DOC2A, ENSG00000254198, VCF2, AC009487.3, FAM47E, CCDC12, SLC25A1P5, ZFP28, TSEN54, B3GALT6, PPIC, MIR1224, STARD5, FHOD3,
ATP10B, ENSG00000224128, ENSG00000263045, EPB41L4A-DT, KIAA0930, ENSG00000226756, MXD4, SEMA6D, IKZF5, ENSG00000234274, ENSG00000278448, EIF4E, LINC01876, DUT-AS1, BLOC1S2, GRIN2B, ACP2, CCNJ, SMPDL3B, NLRP3, PPP1R18, ETAA1, IL15RA, TEX14, PRMT7,
GAR1-DT, PRPSAP2, AK4, BARX2, ENSG00000228612, TOPORS, SELENOI, AL138762.1, NAB2, ENSG00000257327, SCAT2, ENSG00000243974, ZNF213, SYT10, LOC105369187, POMT1, CEMP1, LINC02475, AC112220.2, LMTK2, AL121583.1, RTKN, ZDHHC21, ENSG00000272693, ENSG00000259080,
CD81, DHPS, AC123768.2, KLHL3, BTBD17, ZNF546, DPY19L1, TTC23, ENSG00000253893, LINC01788, LINC02583, COMMD3, TMC7, ZNF41, BAZ1A-AS1, DDN-AS1, ARID4B, LINC01585, CDC25B, LINC03057, BLTP1, ZNF70, ADGRG1, PTPRZ1, AC048341.2,
MID1IP1, MRPL43, ENSG00000215006, DLG4, NEK4, RSL1D1, MED9, ENSG00000256615, PCGF3, RABGAP1, MSANTD2, MRPL19, UBE2Q2P1, RGS20, ADAM32, ADAMTS9, TSR1, SETX, ENSG00000258998, AC090970.1, AC091045.1, CDT1, ZNF519P4, RBM18, LRIG1,
FAM131C, IQSEC3P3, ENSG00000240535, DDX23, ENSG00000250705, SNORD13, ENSG00000279716, AL136221.1, CNGA1, LHCGR, ERBB2, NNAT, NOS3, ENSG00000253477, ENSG00000230243, ATG5, RNF103-CHMP3, NT5DC2, ENSG00000224187, ENSG00000229862, BRSK2, EGR3, RPS20, MT-RNR2, SUPT20H,
SLC16A9, IRF2BP1, C1RL, TSSC4, ENSG00000236514, TMEM198B, ENSG00000255517, CCT8, FBXW4, DENND6B, ARF6, DSTN, GALNT18-AS1, LOC107984377, CHMP2B, LDLR, XPO7, RTBDN-AS1, ENSG00000255551, LHX8, FBXL19, ENSG00000254265, ZNF281, EPRS1, MIR410,
HAUS3, AL627171.1, AC018358.1, ENSG00000240875, PAX8, TDRKH, EPHB6, RPS3AP49, ZNHIT6, AL445490.1, ENSG00000279140, KCNAB2, AC104532.2, PTPN18, GGCT, PFKL, GDPD3, APCDD1, AC009133.2, CECR2, VIM-AS1, SAG, SYCN, ZNF628, GNAL,
CHAC2, MAP3K9-DT, HGS, AL353801.3, ETNPPL, ZBTB7C, FAM89A, TNNI1, MBP, PPP1R14A, BMPR2, TENM3, ENSG00000251111, KCNH4, ZNF43, ENSG00000253552, TET3, MITD1, MTA2, HNRNPH1, ENSG00000272657, MYOCD, ENSG00000233723, AADAT, ZSWIM8,
EMC7, AP003550.1, AP002358.1, LINC00881, SLC25A42, PRKCA, INSYN2A, POGZ, ENSG00000235494, MSRB1, JMJD4P1, CCR5AS, ENSG00000279300, AC119427.1, CEP83-DT, NFATC4, VAMP5, TIMM13, AL138999.1, RPS24, ENSG00000259747, FRAS1, GFI1, CXorf58, ENSG00000282827,
SCIN, RNA5SP410, LOC124900268, ORC6, ZNF184, ERGIC3, LINC02259, LRRC73, CFH, ENSG00000268149, DTNA, RNF14P3, SLC27A4, CLEC17A, ANXA9, WDR83OS, CABP1, PAQR9, COA6, POLR2H, IGHV3-30-2, DENND4B, ENSG00000254481, CST9, MOB2,
SOX7, ENSG00000253702, ENSG00000213204, TRIP13, USP10, ZNF441, HRAS, METTL1, CFAP410, PLVAP, COX4I1, NLRP12, CITED2, AC012358.3, ACAD11, ADD2, AL359636.1, CRYBG2, TMCC3, MXD1, RBAK-RBAKDN, FAM86GP, MIEN1, IL21R-AS1, FHIT,
AC092608.1, ENSG00000237126, LINC01013, YWHAG, ENSG00000180015, NUP160, MLST8, NOD1, ATP1A3, LDB2, TOPAZ1, NEU3, H3P36, VWA7, AIRIM, SYCE3, ENSG00000279044, ENSG00000203706, LINC03040, MIR769, NSUN6, DDX41, ENSG00000226427, GPC3, ETS1,
ENSG00000151327, ENSG00000255790, ENSG00000219159, PLXND1, NUCB2, STK33, WLS, ATP7A, ENSG00000233328, LINC01730, TAF12, ENSG00000182621, ZNF577, TOP2B, PCCA, RPPH1, TRIM46, KIF3B, GNGT1, FTX, IL17RE, EVC2, ENSG00000204183, PSMG4, AF131216.4,
LINC00574, HMSD, KBTBD11-OT1, LINC03062, HAND1, CROT, THAP9-AS1, CREB3L2, ZNF418, DOP1B, ALKBH3-AS1, XPO6, BBLNP1, PTK2, FAM186A, LINC00487, ENSG00000274396, AL450313.1, LINC01484, CMC2, ZFHX3-AS1, EIF3L, ENSG00000229931, ENSG00000268858, MIR4300HG,
GPBP1L1, PITPNM2, ENSG00000230185, ALOX15P2, TRAM1, FGF11, NT5DC3, SYDE2, NR3C1, GYG2, TRIM59-IFT80, DNAAF1, AC003986.1, EFCC1, CNN2P12, FIZ1, ADCK5, ENSG00000226557, KANSL3, KCTD8, WNT2B, SOCS4, FOXO1B, ENSG00000272139, GPAT4,
AC092447.4, ZNF668, FAM230C, ENSG00000231920, TXNDC15, CLEC4C, CDK18, HIBADH, ENSG00000125695, ENSG00000248590, RPN1, ENSG00000230658, SUGT1P4-STRA6LP-CCDC180, BBS10, LINC00237, AC020765.2, CARHSP1, AC051649.1, CROCCP3, SLC26A1, SETD3, GOLGA2, UVSSA, ENSG00000183308, THG1L,
SERPINB5, GPR50, KCTD17, STK17B, GTF3C1, ATP5F1D, ENSG00000279630, RBM44, COPS9, AC003965.2, ELOB, NDUFV1, MRPS18C, KLK2, CACTIN-AS1, RN7SKP109, ENSG00000279154, ENSG00000237879, LGMN, LOC101927687, GABPB2, GGNBP2, ABCB9, MAP2K4P1, ZNF737,
RPS4XP11, PDE2A-AS1, RMP24, ADNP-AS1, ZAR1L, PPIAP17, APCDD1L-DT, PHF19, ATP8B1-AS1, LOC102723878, SPRR5, SNX22, AC006116.9, CARMIL2, HNF1A-AS1, ZNF436, EPB41L3, ZNF585A, MT-TW, AC092718.4, RBBP4, AAAS, SPATA16, ENSG00000227953, MSH6,
UBIAD1, MIR615, MFAP1, WEE1, PDZRN3, MIR4648, ENSG00000243347, S100A6, ENSG00000259372, TMEM221, ARHGAP12, CX3CL1, ENSG00000201533, ANKRD36C, ADGRG7, MANEA, ADGRA3P1, KCNK4-CATSPERZ, ENSG00000226074, ARHGAP25, HSPG2, RNU5F-1, INPP5A, ENSG00000280991, SMC3,
ENSG00000241754, HSPA1A, LLGL1, ENSG00000253410, CIRSR, WNT5A, RMST, ENTPD1, ENSG00000236442, ASB15-AS1, MYSM1, AC008770.3, ENSG00000227653, ENSG00000266885, ENSG00000145075, HIF1A, RPS2P5, TIMM10B, CAMK1D, SNN, RBM15, MAGOH, COMP, ENSG00000267228, ENSG00000230866,
ENSG00000268620, ENSG00000267059, AC026691.1, SNORD95, TGFBRAP1, HSD17B12, RPUSD3, ENSG00000232298, AC079866.2, CALR, RNU6-307P, EPS8, NR1H2, AC002310.2, ENSG00000145979, SKAP1, HDDC3, KRT18P36, PLEKHO1, SERPINB8P1, COX7A2L, DYNLRB1, LINC03051, AC067930.3, EEF1A1P45

Factor: TRIM28 (tripartite motif containing 28)
